KIN001-127
Homo sapiens, KEA3, KinomeScan library

Content: kinases bound by a drug in KINOMEscan assays

Kinases bound (54):
ABL1, ALK, AXL, BTK, CAMKK2, CDK7, CLK1, CLK2, CLK3, CLK4, DAPK2, DCLK1, DCLK3, EPHA2, EPHA3, EPHA6, EPHB1, FER, FLT3, IGF1R, INSR, INSRR, ITK, LCK, LTK,
M3K12, M4K1, MAP3K4, MERTK, MET, MUSK, NEK2, NEK6, NEK7, NTRK1, NTRK2, NUAK2, PHKG2, RET, SLK, SRC, STK10, STK24, STK33, STK38L, TAOK1, TAOK3, TEC, TEK, TIE1,
ULK1, ULK2, WEE2, YES1
